Organism: Homo sapiens
Source: Enrichr library Rummagene signatures
Set type: gene sets mined from supplementary tables of open-access papers
Resource: https://rummagene.com/

Labelled down (28):
TENT5A, GMPR, IRF7, PSMA3, IFI27L2, IFI27L1, GBP1, ELF1, PROCR, IFITM3, IL4R, TRIM26, SAMD9L, NCOA7, GBP2, BST2, IFIT2, IL7, TDRD7, IFIT3, SLC25A28, OASL, GBP3, IFITM1, IFI27,
NUB1, IFI44, OAS1

Gene set: PMC5364060-NIHMS808256-supplement-supp table1.xlsx-EG1 Pathways Down - Genes-Interferon Alpha Response
Study: PMC5364060
